# Schizophrenia

Organism: Homo sapiens
Source: Harmonizome dataset CTD Gene-Disease Associations
Set type: disease
Association: gene-disease associations by manual literature curation
Measurement: association by literature curation

A major psychotic disorder characterized by abnormalities in the perception or expression of reality. It affects the cognitive and psychomotor functions. Common clinical signs and symptoms include delusions, hallucinations, disorganized thinking, and retreat from reality.. A severe emotional disorder of psychotic depth characteristically marked by a retreat from reality with delusion formation, HALLUCINATIONS, emotional disharmony, and regressive behavior. (Experimental Factor Ontology, EFO_0000692)

Genes (260):
ZNF565, SCZD7, SCZD8, NRGN, NRG3, NRG1, MAGEC1, SELENBP1, VIPR2, SLC6A3, SCZD6, SCZD1, SCZD3, TP53, PVALB, TPH1, OR4C46, GRM3, GRM2, ZNF480, ADAMTS3, PGBD1, DTNBP1, NTNG2, GSK3B,
GSK3A, ZNF530, SCZD10, DISC2, DISC1, NTSR1, CBLIF, SLC6A4, SLC6A1, APOL4, APOL2, NTNG1, VPS39, VPS35, INPP5A, GRIK5, GRIK2, DLG1, NOS1, APOL1, HCAR2, DPYD, SDF4, CNTNAP2, PRODH,
RTN4, UGT1A3, CHL1, RTN4R, MTHFR, NDUFV2, AKT1, OXTR, FGFR1, PML, EDEM2, CCL2, SCZD2, SBNO1, GABRA6, CASP4, NPRL2, EIF5, LGR4, CELF2, BDNF, SCZD13, PLXNA2, GAD2, GAD1,
ZNF804A, PHB1, GPR153, SLC26A7, SP4, SCZD11, NRXN1, IL6R, HLA-DRB1, IL2RA, GRIN2D, SCZD14, GRIN2B, AVP, CHD4, CPLX1, SLC26A8, IL1B, KDM2B, AFG2A, FAM3D, PLCB1, LRP1, PIK3CB, TAAR6,
AHI1, CP, RELN, RB1CC1, TEKT5, CHI3L1, CFAP65, NRIP1, MIR137, ALS2CL, PCM1, IL6, NTF3, MAOB, TRAK1, DAOA, CPLX2, COL3A1, CLINT1, CNR1, CCDC137, SYP, PDE4B, BTG1, MT-ND4,
WDR11, PLCL2, KDR, LAMA1, LAMA2, FASTKD5, HNRNPA3, RGS9, THBS1, RGS4, CAMK2B, ZKSCAN4, APOE, HTR7, NKAPL, NR3C1, SCZD12, HRH1, RGS12, SRSF1, SYN2, HP, HTR2A, TRRAP, KPNA1,
TSPAN18, MTOR, HTR6, PAG1, GABRD, MET, ESAM, ADCY7, SAP30BP, TNF, DRD1, DRD3, DRD2, DRD4, ACOT6, GABRB2, DAO, PAK2, COMT, HINT1, NTRK1, KLF12, TAC1, PITPNM1, DGCR2,
PRL, HTR2C, CYP2D6, KCNH2, FOS, HTR1A, CYP3A4, SOD1, NPY, CAT, NUPR1, SLC22A2, GDPD3, CRH, SERPINI1, WIPI1, GABRA1, TH, ABCB1, CYP2C19, RGS2, HMGCS1, ARC, EGR1, CREB1,
BAX, TAGLN, FOSB, GABRB3, GFAP, CTNNB1, MAOA, JUN, DUSP1, EFNA1, GRIA2, MAPK1, ASNS, GNAI2, EFNA2, MAPK3, NR0B2, CYP2C9, INS, GRIN1, CASP3, BCL2, CCND1, GRIN2A, CYP3A5,
MAP2, PLP1, DEPP1, MBP, ATF3, SLC18A2, ABCG2, INHBE, LDLR, MAPK8, HOMER1, VEGFA, SREBF2, CYP2E1, PENK, CYP1A2, FNDC4, CDK5, RELA, CASP7, FABP1, CTSK, FAS, ALDH1A1, LRRN1,
NGFR, OPRM1, GNAS, SERPINA3, CLTB, MAL, ATP6V1B2, NFKB1, JUND, LEP

Link: http://ctdbase.org/detail.go?type=disease&acc=MESH:D012559
